Human immunodeficiency virus Glycoprotein 41 (HIV gp41)
Therapeutic Target Database, successful target

Gene: HIV gp41
Synonyms: Env polyprotein gp41 (33-511)
Function: Transmembrane protein gp41: Acts as a class I viral fusion protein. Under the current model, the protein has at least 3 conformational states: pre-fusion native state, pre-hairpin intermediate state, and post-fusion hairpin state. During fusion of viral and target intracellular membranes, the coiled coil regions (heptad repeats) assume a trimer-of-hairpins structure, positioning the fusion peptide in close proximity to the C- terminal region of the ectodomain. The formation of this structure appears to drive apposition and subsequent fusion of viral and target cell membranes. Complete fusion occurs in host cell endosomes and is dynamin-dependent, however some lipid transfer might occur at the plasma membrane. The virus undergoes clathrin- dependent internalization long before endosomal fusion, thus minimizing the surface exposure of conserved viral epitopes during fusion and reducing the efficacy of inhibitors targeting these epitopes. Membranes fusion leads to delivery of the nucleocapsid into the cytoplasm.

Drugs by highest clinical status
Approved: Enfuvirtide (modulator)
Phase 3: Sifuvirtide (modulator)
Phase 2: ITV-1
Phase 1/2: T-1249 (inhibitor); MaC46/M87o (modulator)
Phase 1: Gp41 HIV-1 vaccine (modulator); Multi-envelope HIV vaccine; Combinectin
